Organism: Mus musculus
Source: miEAA, miRTarBase mature

microRNAs (5):
- mmu-miR-1905
- mmu-miR-466f-3p
- mmu-miR-466q
- mmu-miR-467f
- mmu-miR-669c-3p

microRNA set: Uggt1
